Organism: Homo sapiens
Source: Harmonizome dataset DisGeNET Gene-Disease Associations
Set type: disease
Association: gene-disease associations curated from genetic association studies
Measurement: genetic association by data aggregation from genome-wide association and other genetic association studies

Genes (111):
- ACE (angiotensin I converting enzyme)
- ALDH2 (aldehyde dehydrogenase 2 family member)
- ALDH3A2 (aldehyde dehydrogenase 3 family member A2)
- APLN (apelin)
- APOB (apolipoprotein B)
- APOE (apolipoprotein E)
- APTX (aprataxin)
- ARX (aristaless related homeobox)
- B3GAT1 (beta-1,3-glucuronyltransferase 1)
- BBS1 (Bardet-Biedl syndrome 1)
- BCAR1 (BCAR1 scaffold protein, Cas family member)
- BCL11A (BCL11 transcription factor A)
- BRSK2 (BR serine/threonine kinase 2)
- CASP1 (caspase 1)
- CAV1 (caveolin 1)
- CCHCR1 (coiled-coil alpha-helical rod protein 1)
- CCL2 (C-C motif chemokine ligand 2)
- CCR2 (C-C motif chemokine receptor 2)
- CD28 (CD28 molecule)
- CD34 (CD34 molecule)
- CHD1 (chromodomain helicase DNA binding protein 1)
- CHD3 (chromodomain helicase DNA binding protein 3)
- CHD4 (chromodomain helicase DNA binding protein 4)
- CHI3L1 (chitinase 3 like 1)
- CHRNA4 (cholinergic receptor nicotinic alpha 4 subunit)
- CNTNAP2 (contactin associated protein 2)
- COG4 (component of oligomeric golgi complex 4)
- CRP (C-reactive protein)
- CSE1L (chromosome segregation 1 like)
- CST3 (cystatin C)
- CSTB (cystatin B)
- CTNNB1 (catenin beta 1)
- CTNND1 (catenin delta 1)
- CTSC (cathepsin C)
- CXCL8 (C-X-C motif chemokine ligand 8)
- CXCR2 (C-X-C motif chemokine receptor 2)
- CYLD (CYLD lysine 63 deubiquitinase)
- EDN1 (endothelin 1)
- ERC1 (ELKS/RAB6-interacting/CAST family member 1)
- FASN (fatty acid synthase)
- FCGR3A (Fc gamma receptor IIIa)
- FCGR3B (Fc gamma receptor IIIb)
- FOXP1 (forkhead box P1)
- FOXP2 (forkhead box P2)
- GAL (galanin and GMAP prepropeptide)
- GALT (galactose-1-phosphate uridylyltransferase)
- GATAD2B (GATA zinc finger domain containing 2B)
- GRIN2A (glutamate ionotropic receptor NMDA type subunit 2A)
- IL18 (interleukin 18)
- IL1B (interleukin 1 beta)
- IL1R2 (interleukin 1 receptor type 2)
- IL6 (interleukin 6)
- INPP5E (inositol polyphosphate-5-phosphatase E)
- KDM6B (lysine demethylase 6B)
- KIT (KIT proto-oncogene, receptor tyrosine kinase)
- KLK1 (kallikrein 1)
- LCN2 (lipocalin 2)
- LGALS1 (galectin 1)
- LPA (lipoprotein(a))
- LRP1 (LDL receptor related protein 1)
- MAPT (microtubule associated protein tau)
- MECP2 (methyl-CpG binding protein 2)
- MMP12 (matrix metallopeptidase 12)
- MMP2 (matrix metallopeptidase 2)
- MMP3 (matrix metallopeptidase 3)
- MMP9 (matrix metallopeptidase 9)
- MTHFR (methylenetetrahydrofolate reductase)
- MYL2 (myosin light chain 2)
- MYL9 (myosin light chain 9)
- MYLK (myosin light chain kinase)
- NDP (norrin cystine knot growth factor NDP)
- NLRP3 (NLR family pyrin domain containing 3)
- NONO (non-POU domain containing octamer binding)
- NOS3 (nitric oxide synthase 3)
- NPC1 (NPC intracellular cholesterol transporter 1)
- NPHP1 (nephrocystin 1)
- NUCB2 (nucleobindin 2)
- PACS1 (phosphofurin acidic cluster sorting protein 1)
- PECAM1 (platelet and endothelial cell adhesion molecule 1)
- PHLDA2 (pleckstrin homology like domain family A member 2)
- PLXNA2 (plexin A2)
- PON1 (paraoxonase 1)
- POT1 (protection of telomeres 1)
- PRKCI (protein kinase C iota)
- PSD (pleckstrin and Sec7 domain containing)
- PTEN (phosphatase and tensin homolog)
- PTPRJ (protein tyrosine phosphatase receptor type J)
- RAI1 (retinoic acid induced 1)
- RNF135 (ring finger protein 135)
- RO60 (Ro60, Y RNA binding protein)
- SELENBP1 (selenium binding protein 1)
- SERPINA3 (serpin family A member 3)
- SHBG (sex hormone binding globulin)
- SLC25A15 (solute carrier family 25 member 15)
- SLC6A8 (solute carrier family 6 member 8)
- SPART (spartin)
- SQSTM1 (sequestosome 1)
- SRPX2 (sushi repeat containing protein X-linked 2)
- STUB1 (STIP1 homology and U-box containing protein 1)
- TAX1BP3 (Tax1 binding protein 3)
- TIMP4 (TIMP metallopeptidase inhibitor 4)
- TNF (tumor necrosis factor)
- TP53 (tumor protein p53)
- TPO (thyroid peroxidase)
- TRAPPC11 (trafficking protein particle complex subunit 11)
- TXN (thioredoxin)
- VCP (valosin containing protein)
- XDH (xanthine dehydrogenase)
- XRCC1 (X-ray repair cross complementing 1)
- ZDHHC24 (zDHHC palmitoyltransferase 24)
- ZGRF1 (zinc finger GRF-type containing 1)

Gene list: Apraxia
An agnosia that is a loss of the ability to map out physical actions in order to repeat them in functional activities. (Human Disease Ontology, DOID_0060135)
Link: https://www.disgenet.org/browser/0/1/0/C0543874
